# microtubule anchoring at mitotic spindle pole body

Organism: Candidozyma auris
Source: Gene Ontology annotations
Aspect: biological process
Evidence codes: IEA electronic annotation

Any process in which a microtubule is maintained in a specific location in a cell by attachment to a mitotic spindle pole body. Microtubules attach to spindle pole bodies at the minus end.

Genes annotated directly (1):
- B9J08_003034: acts upstream of or within, IEA

Identifier: GO:1990810
Parent terms: is a microtubule anchoring at spindle pole body; is a microtubule cytoskeleton organization involved in mitosis; part of mitotic spindle assembly
